G70418MS
Homo sapiens, Enrichr library GlyGen Glycosylated Proteins 2022

Set type: proteins carrying a glycan
Resource: https://www.glygen.org/

Genes (23):
ITIH4, CALU, AZGP1, JCHAIN, CELA3B, SERPINA3, THBS1, PAEP, LUM, ASPN, ANPEP, CTSC, RCN3, PTGDS, BGN, VTN, FBN1, CRISP3, MMP1, DCN, PROM1, OLFML3, CLU
